Organism: Canis lupus familiaris
Source: Gene Ontology annotations
Aspect: cellular component
Evidence codes: IBA biological aspect of ancestor; IEA electronic annotation

Genes annotated directly (1):
- VCAN (versican): located in, IEA

Genes annotated directly: is active in, IBA | located in, IEA (6):
- NCAN (neurocan)
- BCAN (brevican)
- HAPLN1 (hyaluronan and proteoglycan link protein 1)
- ACAN (aggrecan)
- HAPLN4 (hyaluronan and proteoglycan link protein 4)
- HAPLN2 (hyaluronan and proteoglycan link protein 2)

GO term: perineuronal net
A dense extracellular matrix (ECM) that forms around many neuronal cell bodies and dendrites late in development and is responsible for synaptic stabilization in the adult brain.
Identifier: GO:0072534
Synonyms: PNN
Parent terms: is a perisynaptic extracellular matrix
